# capillary leak syndrome

Organism: Rattus norvegicus
Source: Rat Genome Database disease ontology annotations
Evidence codes: ISO sequence orthology

A capillary disease characterized by hypotension, hypoalbuminemia, and hemoconcentration resulting from fluid and protein leakage out of capillaries into surrounding tissues.

Genes annotated directly (3):
- Tln1 (talin 1): ISO from ClinVar PMID:25741868
- Pon1 (paraoxonase 1): susceptibility, ISO PMID:24808988
- Ptprb (protein tyrosine phosphatase, receptor type, B): treatment, ISO PMID:31348125

Identifier: DOID:14400
Synonyms: capillary leak syndromes; Clarkson disease; clinical capillary leak syndrome; systemic capillary leak syndrome
Parent terms: is a capillary disease; is a syndrome
